microRNA set: GO0042832 defense response to protozoan
Species: Homo sapiens
Database: miEAA, miRWalk GO mature

microRNAs (11):
hsa-miR-15b-5p, hsa-miR-193a-3p, hsa-miR-409-3p, hsa-miR-93-5p, hsa-miR-16-5p, hsa-miR-335-5p, hsa-miR-29b-3p, hsa-miR-26a-5p, hsa-miR-92b-3p, hsa-miR-26b-5p, hsa-miR-15a-5p
